Organism: Caenorhabditis elegans
Source: WormEnrichr library GO Biological Process GeneRIF Predicted zscore
Set type: genes predicted for the term from their co-expression with genes already linked to it

Genes (200):
aagr-1, aagr-2, abt-4, acl-7, acs-5, ads-1, adt-2, ampd-1, asp-5, atn-1, azin-1, B0303.11, bar-1, bas-1, bcat-1, C01B10.3, C05D12.3, C05D2.8, C18B2.5, C23H3.2, C26B9.5, C31H5.6, C38H2.2, C44H9.5, C49A9.2,
catp-7, cept-1, cest-32, cest-4, cnt-1, copb-1, copg-1, cpna-1, cpz-2, ctsa-2, ctsa-3.1, dapk-1, dct-6, dhcr-24, dhs-3, drh-2, eat-17, eat-6, eelo-2, elo-3, erm-1, ets-4, exc-15, F07A11.4, F16F9.4,
F25B5.3, F35C11.4, F35E12.10, F53C11.1, F55H12.3, F56F10.1, F59E12.16, far-8, fard-1, fce-1, fshr-1, gba-1, gcp-2.1, gdh-1, gei-1, gldc-1, glt-1, gly-5, gon-1, gon-2, gpdh-3, gta-1, gtl-1, haf-4, haf-9,
hir-1, hmit-1.3, hpd-1, hpo-34, hrg-11.2, hrg-11.3, hum-1, hum-8, hxk-2, ifb-2, ifo-1, inx-16, ipgm-1, ipla-7, irg-7, itr-1, itx-1, K02D10.1, K02F3.2, K05C4.2, K09E9.1, kcc-1, kcc-2, kdin-1, klf-1,
klp-4, kola-2, kola-4, kola-5, lec-1, lec-5, ltah-1.2, lys-8, mans-2, maph-1.1, math-26, math-3, math-4, mbl-1, mma-1, mop-25.1, mrp-1, ncr-1, ndg-4, nep-17, nep-22, nhr-27, nhr-80, nhx-8, nkb-1,
nkb-3, nrfl-1, nspg-13, nspg-6, nspg-7.1, ogdh-1, ola-1, papl-1, pcp-1, pcp-3, pes-7, pfas-1, pgm-2, pgp-3, pitr-1, plc-2, pmt-1, pod-2, pph-5, ptr-14, ptr-21, ptr-24, R07E3.1, R09H10.5, R10E8.7,
R10H10.3, rack-1, rig-6, rme-1, rpl-17, rpl-7, rps-20, rps-3, rps-3A, rps-4, rskn-2, scav-1, sec-23, sec-24.1, sma-4, sma-5, smd-1, smp-2, spin-1, spl-1, spl-3, sptl-1, sptl-2, strt-10, sulp-7,
T02C5.1, T08B1.1, T16G12.1, T19D12.2, T21C9.6, tax-6, tdo-2, tpi-1, trak-1, tre-3, tyr-6, ugt-17, unc-116, vha-6, Y102A11A.3, Y32F6A.4, Y37D8A.2, Y41D4A.4, Y43C5A.2, Y47G6A.5, Y54F10AM.8, Y73B6BL.31, zipt-2.1, ZK121.2, zmp-4

Set: sphingolipid metabolic process (GO:0006665)
